Organism: Macaca mulatta
Source: Gene Ontology annotations
Aspect: cellular component
Evidence codes: IEA electronic annotation

Genes annotated directly (1):
- AP4B1 (adaptor related protein complex 4 subunit beta 1): located in, IEA

GO term: cytoplasmic side of trans-Golgi network transport vesicle membrane
The leaflet of the trans-Golgi network transport vesicle membrane that faces the cytoplasm, including any protein embedded in, attached to, or peripherally associated with it.
Identifier: GO:0098541
Synonyms: external side of trans-Golgi network transport vesicle membrane
Parent terms: is a cytoplasmic side of transport vesicle membrane; part of trans-Golgi network transport vesicle membrane
